MYRFL (myelin regulatory factor like)
Homo sapiens, ChEA3 tissue library, ovary

Content: genes co-expressed with the factor in samples of this tissue

Co-expressed genes (300):
DNAH10, XIRP2, OR52B6, CTD-2353N24.1, SATL1, PRSS3P1, OR1D4, LRRC53, OR10J2P, OR9A4, RFX6, PRAMEF6, ZNF658, NPHS2, FRMD7, GUCY2F, BMS1P2, OR51G1, TARDBPP2, SULT1C3, OR4H12P, CPO, OR10J3, SSU72L3, RP11-1396O13.14,
PTPN20CP, OR2T2, FRMPD2B, OR2M3, OR8B12, ITPRID1, GPRC6A, UBTFL5, SEMG1, TSBP1, AC104389.32, KIR3DL1, NPIPB9, OR2T4, DDX4, MUC17, UGT2B28, TCP11X3P, ADAM7, TMPRSS11F, CEP128, OR1L4, OR10A5, NF1P2, UGT2B25P,
ENTHD1, OR52D1, DEFB108A, OR6C4, GABRR3, SPDYE7P, LRRC72, TPTE2, OR4F21, OR4C5, RP11-163O19.10, OR10J4, OR12D1, SPANXN4, RP11-294C11.1, FAM106A, OR4K11P, OR52B4, OR2M1P, IFNA4, DEFB109B, MYO1H, RP13-157F18.2, DEFB106B, UGT2B24P,
BPIFC, ERVV-1, SPMIP7, OR10H4, OR6C75, TRIM53CP, OR10K1, DEFB109A, MORC1, CH17-13I23.1, OR10K2, ZNF847P, DEFB104B, OR10J1, SLC9B1P4, CYLC1, CTD-2132H18.5, IL22, MTCO3P23, DEFB108B, AMBN, NF1P1, OR6C3, OR4Q3, ZNF72BP,
OR6K4P, OR1L1, POTEB2, OR4F4, UOX, TPTE2P3, DEFB107B, TRIM77BP, TRIM51G, OR4K8P, RIT2, POTEB, OR2AK2, TCP11X2, SAXO1, AC125634.1, RP11-294C11.8, OR52J3, RP11-626K17.5, ADH5P4, ANKRD20A3P, TRIM64C, AC079395.1, OR2M4, ZNF733P,
DGAT2L6, GOLGA8DP, C2orf78, SLC25A31, PPIAL4E, OR4B1, PPP1R3A, TCP11X1, PRAMEF25, SEC63P1, AC006548.19, OR52N1, CXorf51B, MUC12, PDE6C, FAM106C, RP11-481N16.1, OR10Z1, ADAD1, RP11-294C11.11, CDH12P2, ANKRD30BP1, OR2M2, CR1L, SLC22A24,
ZNF705CP, ELAVL4, RGPD8, LALBA, CTD-3187F8.12, SMR3A, ZC2HC1B, IL36B, KIR3DP1, SLC9B1P3, OR2T6, ZP2, OR52A5, OR4F17, OR56B2, DEFB104A, MROH9, GSTA6P, IGKV2D-26, GSTA12P, SLCO6A1, OR2T1, CABS1, KRTAP20-3, UBTFL2,
SLC26A5, GPR139, OR4F3, RHAG, OR52I2, RP11-72M10.2, CASP1P2, OR2H1, SLC9B1P2, DEFB105B, OR6K3, DAZL, PRAMEF33, OVCH1, OR4A47, KRTAP21-1, ASIC5, OR8A1, OR52E2, OR4F7P, DEFB119, BMS1P3, RP11-754I20.3, OR52B1P, FABP9,
NBPF6, OR2W1, CSN2, PPIAL4F, RP11-119D9.4, OR14C36, SLFN14, IFNA10, CFAP141, KIR3DL2, DEFB128, RSPO2, OR4K5, OR51D1, ANKRD20A1, CH17-264B6.4, LACRT, IGKV1OR1-1, SLC6A5, RP11-56P9.11, OR2L2, SPATA31A1, UGT2B11, OR4X1, TAS2R16,
OR10A4, OR4C7P, RP11-368J21.3, TMEM225, PLCZ1, PSG11, KRABD5P1, MCF2, LRRC37A4P, OR1N2, OR4C13, PLSCR5, OR6K2, MUSK, PPIP5K1, BMS1P15, RP11-45D17.1, NBPF7P, WDR64, TRIM51CP, FBXO47, LUZP4, RP11-403I13.4, SLC15A5, SPINT4,
DEFB115, OR4K1, REG1B, RP3-401D24.1, OR2T7, OR52B2, OR56A5, OR56B1, SDR16C6P, TNP1, TMIGD1, ADGRG4, ACCSL, LIPM, GOLGA6L6, WFDC9, OR8K1, DEFB121, FABP12, OR6M1, PRAMEF27, OR2T3, OR2L13, SEMG2, HNRNPCL2,
OVOS2P, CTBP2P1, INTS4P2, RP11-96F8.1, ZNF705EP, GLT6D1, PRAMEF4, SLC9C1, USP17L11, MGAM2, NXPE4, ATP13A5, OR4N2, SPATA31A3, NPSR1, SLC9C2, CCDC63, POTEB3, OR4P4, CASP12, AMYP1, MROH2B, CC2D2B, ANKFN1, OR4C3
